Set: HP_ABNORMAL_NONVERBAL_COMMUNICATIVE_BEHAVIOR
Species: Homo sapiens
Database: MSigDB 2026.2.Hs, Human Phenotype Ontology
Description: Abnormal nonverbal communicative behavior. Abnormalities in eye contact, communicative facial expressions, gesture use, or the use of others' bodies to communicate convey shared meanings within a culture that replace or supplement verbal communication. []
Exact source: HP:0000758

Members (142):
- FLCN (folliculin)
- FOXG1 (forkhead box G1)
- DOCK7 (dedicator of cytokinesis 7)
- GNB5 (G protein subunit beta 5)
- NDUFAF3 (NADH:ubiquinone oxidoreductase complex assembly factor 3)
- SLC25A12 (solute carrier family 25 member 12)
- NTNG1 (netrin G1)
- BORCS8 (BLOC-1 related complex subunit 8)
- DLK1 (delta like non-canonical Notch ligand 1)
- CNTNAP2 (contactin associated protein 2)
- ADNP (activity dependent neuroprotector homeobox)
- NDUFB11 (NADH:ubiquinone oxidoreductase subunit B11)
- WDR83OS (WD repeat domain 83 opposite strand)
- ADCY5 (adenylate cyclase 5)
- NDUFV2 (NADH:ubiquinone oxidoreductase core subunit V2)
- GFM2 (GTP dependent ribosome recycling factor mitochondrial GFM2)
- RNU5B-1 (RNA, U5B small nuclear 1)
- NDUFS7 (NADH:ubiquinone oxidoreductase core subunit S7)
- UGP2 (UDP-glucose pyrophosphorylase 2)
- DOLK (dolichol kinase)
- OPHN1 (oligophrenin 1)
- SHANK3 (SH3 and multiple ankyrin repeat domains 3)
- NDUFAF1 (NADH:ubiquinone oxidoreductase complex assembly factor 1)
- MED16 (mediator complex subunit 16)
- NDUFA9 (NADH:ubiquinone oxidoreductase subunit A9)
- ATP1A2 (ATPase Na+/K+ transporting subunit alpha 2)
- NDUFAF5 (NADH:ubiquinone oxidoreductase complex assembly factor 5)
- MICOS13 (mitochondrial contact site and cristae organizing system subunit 13)
- AFG2A (AAA ATPase AFG2A)
- PPP2R5C (protein phosphatase 2 regulatory subunit B'gamma)
- TMEM163 (transmembrane protein 163)
- NDUFA6 (NADH:ubiquinone oxidoreductase subunit A6)
- JKAMP (JNK1/MAPK8 associated membrane protein)
- NAV3 (neuron navigator 3)
- MT-ND1 (mitochondrially encoded NADH dehydrogenase 1)
- NDUFAF2 (NADH:ubiquinone oxidoreductase complex assembly factor 2)
- KCNT1 (potassium sodium-activated channel subfamily T member 1)
- NDUFS1 (NADH:ubiquinone oxidoreductase core subunit S1)
- MECP2 (methyl-CpG binding protein 2)
- SYT1 (synaptotagmin 1)
- CNTNAP1 (contactin associated protein 1)
- TMEM126B (transmembrane protein 126B)
- POLA1 (DNA polymerase alpha 1, catalytic subunit)
- CHD8 (chromodomain helicase DNA binding protein 8)
- IKZF2 (IKAROS family zinc finger 2)
- MBD5 (methyl-CpG binding domain protein 5)
- SPEN (spen family transcriptional repressor)
- NALCN (sodium leak channel, non-selective)
- GRIN2B (glutamate ionotropic receptor NMDA type subunit 2B)
- GLS (glutaminase)
- FH (fumarate hydratase)
- GRIN1 (glutamate ionotropic receptor NMDA type subunit 1)
- GABRA2 (gamma-aminobutyric acid type A receptor subunit alpha2)
- ALG2 (ALG2 alpha-1,3/1,6-mannosyltransferase)
- SPTBN1 (spectrin beta, non-erythrocytic 1)
- FRMPD4 (FERM and PDZ domain containing 4)
- NUBPL (NUBP iron-sulfur cluster assembly factor, mitochondrial)
- SLC13A5 (solute carrier family 13 member 5)
- ST3GAL3 (ST3 beta-galactoside alpha-2,3-sialyltransferase 3)
- NDUFB10 (NADH:ubiquinone oxidoreductase subunit B10)
- PPFIA3 (PPFI scaffold protein A3)
- MDH2 (malate dehydrogenase 2)
- TBC1D23 (TBC1 domain family member 23)
- GRIA3 (glutamate ionotropic receptor AMPA type subunit 3)
- TIMMDC1 (translocase of inner mitochondrial membrane domain containing 1)
- AP3B2 (adaptor related protein complex 3 subunit beta 2)
- GFM1 (G elongation factor mitochondrial 1)
- NLGN3 (neuroligin 3)
- RARS1 (arginyl-tRNA synthetase 1)
- PIGA (phosphatidylinositol glycan anchor biosynthesis class A)
- COX10 (cytochrome c oxidase assembly factor heme A:farnesyltransferase COX10)
- NDUFS2 (NADH:ubiquinone oxidoreductase core subunit S2)
- DEAF1 (DEAF1 transcription factor)
- MT-ND2 (mitochondrially encoded NADH dehydrogenase 2)
- ITPR1 (inositol 1,4,5-trisphosphate receptor type 1)
- NDUFS4 (NADH:ubiquinone oxidoreductase subunit S4)
- NEXMIF (neurite extension and migration factor)
- NDUFS6 (NADH:ubiquinone oxidoreductase subunit S6)
- CACNA2D2 (calcium voltage-gated channel auxiliary subunit alpha2delta 2)
- ARX (aristaless related homeobox)
- NDUFB3 (NADH:ubiquinone oxidoreductase subunit B3)
- NEUROD2 (neuronal differentiation 2)
- DHDDS (dehydrodolichyl diphosphate synthase subunit)
- CLP1 (cleavage factor polyribonucleotide kinase subunit 1)
- CUX2 (cut like homeobox 2)
- CDKL5 (cyclin dependent kinase like 5)
- RAB11B (RAB11B, member RAS oncogene family)
- BAIAP2 (BAR/IMD domain containing adaptor protein 2)
- NDUFAF8 (NADH:ubiquinone oxidoreductase complex assembly factor 8)
- ADAM22 (ADAM metallopeptidase domain 22)
- SEL1L (SEL1L adaptor subunit of SYVN1 ubiquitin ligase)
- NDUFS8 (NADH:ubiquinone oxidoreductase core subunit S8)
- CAMK2B (calcium/calmodulin dependent protein kinase II beta)
- PUF60 (poly(U) binding splicing factor 60)
- NDUFA1 (NADH:ubiquinone oxidoreductase subunit A1)
- ARFGEF2 (ARF guanine nucleotide exchange factor 2)
- UBA5 (ubiquitin like modifier activating enzyme 5)
- RTL1 (retrotransposon Gag like 1)
- IREB2 (iron responsive element binding protein 2)
- WWOX (WW domain containing oxidoreductase)
- MEG3 (maternally expressed 3)
- AGTPBP1 (ATP/GTP binding carboxypeptidase 1)
- MFF (mitochondrial fission factor)
- NDE1 (nudE neurodevelopment protein 1)
- FOXRED1 (FAD dependent oxidoreductase domain containing 1)
- TWNK (twinkle mtDNA helicase)
- KMT5B (lysine methyltransferase 5B)
- NDUFS3 (NADH:ubiquinone oxidoreductase core subunit S3)
- TARS2 (threonyl-tRNA synthetase 2, mitochondrial)
- MT-ND3 (mitochondrially encoded NADH dehydrogenase 3)
- TRIM8 (tripartite motif containing 8)
- SMC1A (structural maintenance of chromosomes 1A)
- GPHN (gephyrin)
- NDUFB9 (NADH:ubiquinone oxidoreductase subunit B9)
- UNC13A (unc-13 homolog A)
- GABBR2 (gamma-aminobutyric acid type B receptor subunit 2)
- INPP4A (inositol polyphosphate-4-phosphatase type I A)
- ALG13 (ALG13 UDP-N-acetylglucosaminyltransferase subunit)
- WSB2 (WD repeat and SOCS box containing 2)
- UGGT1 (UDP-glucose glycoprotein glucosyltransferase 1)
- PTPMT1 (protein tyrosine phosphatase mitochondrial 1)
- FMR1 (fragile X messenger ribonucleoprotein 1)
- NDUFA11 (NADH:ubiquinone oxidoreductase subunit A11)
- GALNT2 (polypeptide N-acetylgalactosaminyltransferase 2)
- NLGN4X (neuroligin 4 X-linked)
- NDUFAF4 (NADH:ubiquinone oxidoreductase complex assembly factor 4)
- MEF2C (myocyte enhancer factor 2C)
- LGI1 (leucine rich glioma inactivated 1)
- PIGP (phosphatidylinositol glycan anchor biosynthesis class P)
- ATXN7L3 (ataxin 7 like 3)
- GUF1 (GTP binding elongation factor GUF1)
- MYT1L (myelin transcription factor 1 like)
- NDUFC2 (NADH:ubiquinone oxidoreductase subunit C2)
- SNRPN (small nuclear ribonucleoprotein polypeptide N)
- RAI1 (retinoic acid induced 1)
- RNU2-2 (RNA, U2 small nuclear 2)
- NTRK2 (neurotrophic receptor tyrosine kinase 2)
- MMADHC (metabolism of cobalamin associated D)
- ADSL (adenylosuccinate lyase)
- NDUFA13 (NADH:ubiquinone oxidoreductase subunit A13)
- NDUFV1 (NADH:ubiquinone oxidoreductase core subunit V1)
- SLC25A1 (solute carrier family 25 member 1)
